Ewing's family of tumors
Homo sapiens, Enrichr library Rare Diseases GeneRIF ARCHS4 Predictions

Set type: genes associated with a disease
Resource: https://www.ncbi.nlm.nih.gov/gene/about-generif

Genes (200):
FLNA, NDST1, PRKCSH, RAVER1, GNB1, ERF, SFPQ, SNRNP200, USP5, NCAPD2, LMNB1, MTA2, KLF16, SERBP1, PPP6R1, SART1, SMG5, SF3A1, RCC2, HNRNPUL2, GPR107, SND1, HNRNPU, REXO1, SZRD1,
ALYREF, IRAK1, HNRNPAB, TAOK2, TAF15, BLTP2, FLII, NCOR2, CNOT1, SF1, SEC16A, GCN1, RANGAP1, KPNB1, PKM, DCAF15, CHD4, HUWE1, SEPTIN9, SRRT, ILF3, TPX2, CALR, KHSRP, PIP5K1A,
CPSF7, INCENP, EEF2, NACC1, CCAR2, CHERP, SPINDOC, GTF3C1, GANAB, BAG6, CARM1, MTA1, INTS1, MLEC, AKT1S1, SELENON, LRRC59, NUP205, TRIM28, PRRC2A, TPM4, TCF20, SURF4, ZBTB12, NFE2L1,
DHX37, SCAF1, SKI, LMNB2, HDGF, CLUH, PABPC4, LONP1, NOP9, SLC7A1, MAPKAPK2, DHX38, FAM168B, FAM120A, ANKRD52, TTYH3, U2AF2, PRPF8, IPO7, UBR4, TCF3, CDC42BPB, SF3A2, DVL3, UBTF,
KDM5C, SUPT5H, POLR2A, ATXN2L, VCP, MYBBP1A, AKT1, HCFC1, BRD2, ATAD3A, PES1, AP3D1, WDR1, STRN4, SUPT6H, WDR5, ACIN1, SSRP1, SRRM2, HIRA, HNRNPUL1, APH1A, DDX42, SMPD4, YKT6,
SRF, ZDHHC5, ASXL1, MYH9, LARP1, SLC39A7, FSCN1, EIF4H, CAD, HNRNPL, EIF4G1, HYOU1, EIF3A, NUP153, ETF1, UBE2E1, ZC3H7B, SENP3, ANAPC2, YBX1, DDX54, PRPF19, UBP1, POM121, NELFB,
SMARCD1, HDLBP, BAX, GATAD2A, PTBP1, MOGS, KIRREL1, SRCAP, UPF1, GALNT2, ABCC1, TFDP1, FBXL19, TRRAP, ATXN7L3, DOT1L, HNRNPA3, PLCB3, ABL1, GLYR1, EIF3B, TRAF7, RAD23B, PBX2, CNOT3,
CMTR1, ISY1-RAB43, VARS1, RAB35, SDF4, UBE2Z, MAZ, SLC4A2, DAZAP1, HNRNPUL2-BSCL2, MCM2, UBA1, NUP188, PHRF1, DLST, KIFC1, INPPL1, HNRNPM, ACTN4, PSMD3, FUBP3, E2F1, FUS, SEC61A1, SETD1A
